# combined pituitary hormone deficiency 2

Organism: Drosophila melanogaster
Source: Alliance of Genome Resources disease annotations
Evidence codes: IEA electronic annotation

A combined pituitary hormone deficiency that has material basis in homozygous or compound heterozygous mutation in the PROP1 gene on chromosome 5q35.

Associated genes (3):
- toe (twin of eyg): implicated via orthology, IEA based on PROP1 (Hsa)
- eyg (eyegone): implicated via orthology, IEA based on PROP1 (Hsa)
- CG32532 (uncharacterized protein): implicated via orthology, IEA based on PROP1 (Hsa)

Identifier: DOID:0061020
Synonyms: ateliotic dwarfism with hypogonadism; combined pituitary hormone deficiency type 2; CPHD2; Hanhart dwarfism; pituitary dwarfism III
Parent terms: is a autosomal recessive disease; is a combined pituitary hormone deficiency
